Cancer cell, Undefined, Pleural Tumor
Homo sapiens, CellMarker 2.0

Cell Ontology: CL:0001064
Papers: Anaplastic plasmacytoma with malignant pleural effusion lacking evidence of monoclonal gammopathy. Virchows Archiv : an international journal of pathology 2002 (PMID 12189505)
Tissue: Undefined
Condition: Pleural Tumor

Marker genes (3):
- IRF4 (interferon regulatory factor 4): reported as MUM1; experiment (PMID 12189505)
- SDC1 (syndecan 1): reported as CD138; experiment (PMID 12189505)
- Vimentin: experiment (PMID 12189505)
